Gene list: Driver genes in ALL
Species: Homo sapiens
Database: IntOGen compendium of mutational cancer drivers
Parent terms: is a Cancer driver genes, all tumour types

Drivers (30):
- CHD4 (chromodomain helicase DNA binding protein 4): activating, (1% of 278 samples, STJUDE_WGS_D_ALL_2018)
- CREBBP (CREB binding lysine acetyltransferase): activating, (3% of 278 samples, STJUDE_WGS_D_ALL_2018)
- NRAS (NRAS proto-oncogene, GTPase): activating, (11% of 278 samples, STJUDE_WGS_D_ALL_2018)
- CTCF (CCCTC-binding factor): loss of function, (1% of 278 samples, STJUDE_WGS_D_ALL_2018)
- NSD2 (nuclear receptor binding SET domain protein 2): activating, (4% of 278 samples, STJUDE_WGS_D_ALL_2018)
- RUNX1 (RUNX family transcription factor 1): loss of function, (1% of 278 samples, STJUDE_WGS_D_ALL_2018)
- EZH2 (enhancer of zeste 2 polycomb repressive complex 2 subunit): activating, (1% of 278 samples, STJUDE_WGS_D_ALL_2018)
- NF1 (neurofibromin 1): loss of function, (3% of 278 samples, STJUDE_WGS_D_ALL_2018); (10% of 21 samples, PEDCBIOP_WXS_BALL_REL)
- TBL1XR1 (TBL1X/Y related 1): activating, (3% of 278 samples, STJUDE_WGS_D_ALL_2018)
- KRAS (KRas proto-oncogene, GTPase): activating, (13% of 278 samples, STJUDE_WGS_D_ALL_2018); (5% of 44 samples, PEDCBIOP_WXS_BALL_PRY); 1 more
- KDM6A (lysine demethylase 6A): activating, (5% of 44 samples, PEDCBIOP_WXS_BALL_PRY) | loss of function, (10% of 21 samples, PEDCBIOP_WXS_BALL_REL)
- FAT4 (FAT atypical cadherin 4): activating, (2% of 278 samples, STJUDE_WGS_D_ALL_2018)
- AKT1 (AKT serine/threonine kinase 1): activating, (10% of 21 samples, PEDCBIOP_WXS_BALL_REL)
- GATA3 (GATA binding protein 3): activating, (1% of 278 samples, STJUDE_WGS_D_ALL_2018)
- CBL (Cbl proto-oncogene): activating, (1% of 278 samples, STJUDE_WGS_D_ALL_2018)
- KLF4 (KLF transcription factor 4): activating, (1% of 278 samples, STJUDE_WGS_D_ALL_2018)
- PHF6 (PHD finger protein 6): activating, (1% of 278 samples, STJUDE_WGS_D_ALL_2018)
- PTPN11 (protein tyrosine phosphatase non-receptor type 11): activating, (4% of 278 samples, STJUDE_WGS_D_ALL_2018)
- MED12 (mediator complex subunit 12): activating, (10% of 21 samples, PEDCBIOP_WXS_BALL_REL)
- NOTCH1 (notch receptor 1): activating, (1% of 278 samples, STJUDE_WGS_D_ALL_2018)
- TP53 (tumor protein p53): activating, (5% of 278 samples, STJUDE_WGS_D_ALL_2018); (24% of 21 samples, PEDCBIOP_WXS_BALL_REL)
- FLT3 (fms related receptor tyrosine kinase 3): activating, (4% of 278 samples, STJUDE_WGS_D_ALL_2018)
- JAK3 (Janus kinase 3): activating, (1% of 278 samples, STJUDE_WGS_D_ALL_2018)
- ETV6 (ETS variant transcription factor 6): activating, (3% of 278 samples, STJUDE_WGS_D_ALL_2018)
- JAK1 (Janus kinase 1): activating, (1% of 278 samples, STJUDE_WGS_D_ALL_2018)
- IL7R (interleukin 7 receptor): activating, (3% of 278 samples, STJUDE_WGS_D_ALL_2018)
- KMT2D (lysine methyltransferase 2D): loss of function, (3% of 278 samples, STJUDE_WGS_D_ALL_2018)
- SETD2 (SET domain containing 2, histone lysine methyltransferase): loss of function, (4% of 278 samples, STJUDE_WGS_D_ALL_2018)
- JAK2 (Janus kinase 2): activating, (1% of 278 samples, STJUDE_WGS_D_ALL_2018)
- NCOR1 (nuclear receptor corepressor 1): loss of function, (1% of 278 samples, STJUDE_WGS_D_ALL_2018)
